GO term: norepinephrine-epinephrine-mediated vasodilation involved in regulation of systemic arterial blood pressure
Species: Rattus norvegicus
Database: Gene Ontology annotations
Description: A process that results in an increase in the diameter of an artery during the norepinephrine-epinephrine response to blood pressure change.
Identifier: GO:0002025
Synonyms: noradrenaline-adrenaline vasodilation involved in regulation of blood pressure; norepinephrine-epinephrine vasodilation during blood pressure regulation; vasodilation by norepinephrine-epinephrine involved in regulation of systemic arterial blood pressure
Parent terms: is a negative regulation of systemic arterial blood pressure; is a vasodilation; part of regulation of systemic arterial blood pressure by norepinephrine-epinephrine
Aspect: biological process
Evidence codes: IBA biological aspect of ancestor; ISO sequence orthology

Genes annotated directly (3):
- Adrb1 (adrenoceptor beta 1): acts upstream of or within, ISO | involved in, IBA
- Adrb2 (adrenoceptor beta 2): acts upstream of or within, ISO | involved in, IBA
- Adrb3 (adrenoceptor beta 3): acts upstream of or within, ISO | involved in, IBA
